TSPY8 (Homo sapiens): relations recorded in curated interaction databases

TSPY8 interacts with TSPY1 (BioGRID) [PMID 33961781]; TSPY2 (BioGRID) [PMID 33961781]; TSPY3 (BioGRID) [PMID 33961781].